# second mitotic wave involved in compound eye morphogenesis (GO:0016330)

Organism: Drosophila melanogaster
Source: FlyEnrichr library GO Biological Process 2018
Set type: genes annotated to a Gene Ontology biological process

Genes (9):
ato cno DCTN1-p150 Delta Egfr kay N Ser spi
